Organism: Drosophila melanogaster
Source: Alliance of Genome Resources curated wild-type expression

Genes expressed here (13):
- ap (apterous): (adult stage, in situ reporter) PMID:18403201
- ChAT (Choline acetyltransferase): (adult stage, in situ reporter) PMID:18957224
- ct (cut): (adult stage, immunohistochemistry) PMID:21303851
- dac (dachshund): (adult stage, immunohistochemistry) PMID:21303851
- DIP-epsilon (Dpr-interacting protein epsilon): (adult stage, in situ reporter) PMID:30467080
- DIP-gamma (Dpr-interacting protein gamma): (adult stage, in situ reporter) PMID:30467080
- GluClalpha (Glutamate-gated chloride channel subunit alpha): (adult stage, transcript expression) PMID:31535971
- ort (ora transientless): (adult stage, in situ reporter) PMID:18957224
- Rdl (Resistant to dieldrin): (adult stage, transcript expression) PMID:31535971
- sdk (sidekick): (pharate adult stage P9, immunohistochemistry) PMID:29361567
- VGlut (Vesicular glutamate transporter): (adult stage, in situ reporter) PMID:24462039; (adult stage, in situ reporter) PMID:21573163
- vvl (ventral veins lacking): (adult stage, in situ reporter) PMID:21303851; (adult stage, in situ reporter) PMID:23454478
- Wnt4 (Wnt oncogene analog 4): (pupal stage, in situ reporter) PMID:33149298; (adult stage, in situ reporter) PMID:33149298

Structure: transmedullary neuron Tm9
Transmedullary narrow field neuron that has most of its dendritic arborization in medulla layers M2 and M3, with some extensions into M1, M4 and M5 (Gao et al., 2008; Ting et al., 2014), and presynapses in M3 (Gao et al., 2008). Its axon follows the posterior edge of its cognate medulla column (Ting et al., 2014), then crosses in the second optic chiasma and terminates in lobula layer 1 (Fischbach and Dittrich, 1989; Ting et al., 2014), where it outputs to T5 neurons (Shinomiya et al., 2014). It is a cholinergic neuron (Gao et al., 2008; Shinomiya et al., 2014). It expresses the transcription factor sim (Ozel et al., 2021). There is usually one of these cells per optic column (Nern et al., 2025).
Identifier: FBbt:00003797
Synonyms: Tm9
Parent terms: is a narrow field transmedullary neuron; is a Notch ON hemilineage secondary neuron; is a adult cholinergic neuron
